# TG(14:1(9Z)/22:2(13Z,16Z)/22:5(4Z,7Z,10Z,13Z,16Z))

Organism: Homo sapiens
Source: Harmonizome dataset HMDB Metabolites of Enzymes
Set type: metabolite
Association: protein-metabolite associations by manual literature curation
Measurement: association by literature curation

Genes (34):
- APOA1 (apolipoprotein A1)
- APOA4 (apolipoprotein A4)
- APOA5 (apolipoprotein A5)
- APOB (apolipoprotein B)
- APOC3 (apolipoprotein C3)
- APOE (apolipoprotein E)
- CD36 (CD36 molecule (CD36 blood group))
- CEL (carboxyl ester lipase)
- CES1 (carboxylesterase 1)
- CETP (cholesteryl ester transfer protein)
- CPT1A (carnitine palmitoyltransferase 1A)
- CPT1B (carnitine palmitoyltransferase 1B)
- CPT2 (carnitine palmitoyltransferase 2)
- DGAT1 (diacylglycerol O-acyltransferase 1)
- DGAT2 (diacylglycerol O-acyltransferase 2)
- LIPA (lipase A, lysosomal acid type)
- LIPC (lipase C, hepatic type)
- LIPE (lipase E, hormone sensitive type)
- LIPF (lipase F, gastric type)
- LIPG (lipase G, endothelial type)
- LPL (lipoprotein lipase)
- MGLL (monoglyceride lipase)
- MOGAT1 (monoacylglycerol O-acyltransferase 1)
- MOGAT2 (monoacylglycerol O-acyltransferase 2)
- MOGAT3 (monoacylglycerol O-acyltransferase 3)
- MTTP (microsomal triglyceride transfer protein)
- P4HB (prolyl 4-hydroxylase subunit beta)
- PLB1 (phospholipase B1)
- PNLIP (pancreatic lipase)
- PNLIPRP1 (pancreatic lipase related protein 1)
- PNLIPRP2 (pancreatic lipase related protein 2 (gene/pseudogene))
- PNPLA3 (patatin like domain 3, 1-acylglycerol-3-phosphate O-acyltransferase)
- PNPLA4 (patatin like domain 4, phospholipase and triacylglycerol lipase)
- SLC27A1 (solute carrier family 27 member 1)

Link: http://www.hmdb.ca/metabolites/HMDB48199
